Organism: Xenopus tropicalis
Source: Gene Ontology annotations
Aspect: biological process
Evidence codes: IBA biological aspect of ancestor

Genes annotated directly (2):
- svip (small VCP/p97-interacting protein): involved in, IBA
- usp14 (ubiquitin specific peptidase 14): involved in, IBA

GO term: negative regulation of ERAD pathway
Any process that stops, prevents or reduces the frequency, rate or extent of ERAD pathway.
Identifier: GO:1904293
Synonyms: down regulation of endoplasmic reticulum-associated degradation; down regulation of ERAD pathway; down-regulation of endoplasmic reticulum-associated degradation; down-regulation of ERAD pathway; downregulation of endoplasmic reticulum-associated degradation; downregulation of ERAD pathway
Parent terms: is a negative regulation of proteasomal protein catabolic process; is a negative regulation of response to endoplasmic reticulum stress; is a regulation of ERAD pathway
Regulates: negatively regulates ERAD pathway
